microtubule plus-end binding (GO:0051010)
Danio rerio, FishEnrichr library GO Molecular Function 2018

Set type: genes annotated to a Gene Ontology molecular function

Genes (9):
- ckap5 (cytoskeleton associated protein 5)
- clasp2 (cytoplasmic linker associated protein 2)
- mapre1a (microtubule-associated protein, RP/EB family, member 1a)
- mapre1b (microtubule-associated protein, RP/EB family, member 1b)
- mapre2 (microtubule-associated protein, RP/EB family, member 2)
- mapre3a (microtubule-associated protein, RP/EB family, member 3a)
- mapre3b (microtubule-associated protein, RP/EB family, member 3b)
- pafah1b1a (platelet-activating factor acetylhydrolase 1b, regulatory subunit 1a)
- pafah1b1b (platelet-activating factor acetylhydrolase 1b, regulatory subunit 1b)
